Transcription factor: MTERF2 (mitochondrial transcription termination factor 2)
Species: Homo sapiens
Database: ChEA3 tissue library, lung
Content: genes co-expressed with the factor in samples of this tissue

Co-expressed genes (300):
ARGLU1, SRSF5, ZDHHC17, SRSF11, ZRANB2, AHSA2P, CLK1, CIRBP, OGA, PNRC2, LUC7L3, HNRNPDL, RBM6, SLC25A27, RTKN2, ZNF10, NR2C1, FNBP4, MTARC2, TIA1, RBM26, GOLGA8B, ANAPC4, HNRNPH1, ENTREP1,
GABBR1, DDX17, ANKRD29, YTHDC1, WSB1, GOLGA8A, RNF146, NXF1, RBM25, RSRC2, CENATAC, CHKB, CCNT2, DDX39B, DCAF8, SLC5A9, RSRP1, VPS36, HNRNPH3, KIAA0408, CREBZF, ZMAT1, STX2, ZBED5, EPB41L5,
NPNT, DMTF1, SNRNP70, ARHGEF26, CALCOCO1, IL11RA, PRPF38B, PCMTD2, FAM76B, TMEM74B, PRPF39, GPRASP1, CLIC5, SF3B1, TSPAN12, SNX1, MAN2C1, SACM1L, RPL22, SRSF7, SFTA3, COL4A3, ZNF266, TLE2, PPP2R5A,
PHF10, SELENOP, SPOCK2, ACADL, REV1, KLKB1, MZF1, EMP2, SLC39A8, RP11-693N9.2, CCNL2, PTPN21, NRBP2, AXIN2, WIF1, ALS2CL, LENG8, BMP5, ID4, EDNRB, NEK3, VEGFD, ADH1B, PRP4K, RP11-949J7.8,
TAF1C, UBL3, ZMYND11, TRA2A, CYYR1, MYO15B, ECHDC2, RANBP10, TARDBP, ORMDL1, NOTCH4, ARHGEF2, FHIP1B, AGER, MSANTD2, C2CD5, ERG, CDKN1B, BTN3A3, DDX5, PAXBP1, AQP4, SFTPC, TMEM198B, MARCHF7,
ZNF300P1, EFCC1, RXFP1, NHSL1, HMGN3, CDK5RAP3, HSPA12B, GPD1L, NR4A1, AGAP6, UBP1, PPWD1, TBX4, CGNL1, ITM2B, CLDN18, EWSR1, ENGASE, DENND3, HP1BP3, LARP4B, TMEM243, RBM5, PHYKPL, TSPAN13,
TDRD10, NKTR, GIMAP8, LAMP3, CNTN6, NOSTRIN, PAN2, SLC25A36, FMO2, CYBRD1, ABCA8, ZNF862, RBM17, SYT15, N4BP2L2, CBX7, SHANK3, NEBL, DYNC1LI2, KDM5D, SFSWAP, RRAGB, TRMT13, RP11-488L18.4, DDX3Y,
GBA2, SIRT1, LMTK1, SLC7A6, SERTM1, NEK7, APBB3, TTC14, TAPT1, DMAP1, STIM2, NSMCE4A, ZDHHC11B, AMY2B, ADHFE1, ZNF248, EVL, NFYB, INTS6L, SCN7A, MGAT3, GPC3, IGIP, FBXL3, TMEM50B,
FAM162B, PNPLA7, VEGFA, BCL6B, RAP1A, SELENBP1, RCOR3, PPP1R13B, TMEM100, EPAS1, EZH1, ZNF204P, MYSM1, SRSF3, SRSF10, GSAP, KCNT2, GABARAPL1, BTNL9, CABLES1, ARAP3, WWC2, LTA4H, RPL3P13, RNPC3,
EOGT, RBM33, SGCG, EPM2AIP1, SENP6, PABIR1, CASD1, CACNA2D2, GGA2, KMT5B, CTSO, JUN, TMEM125, JMJD7-PLA2G4B, PRKCZ, TTLL3, SFTPA1, BTN3A1, NHLRC3, HEXD, DENND6A, RP5-1052I5.2, BTG2, FAM111A, CCNL1,
VASH1, ITLN2, ARHGEF1, FAM156A, SRRM2, FAM193B, RBL2, NKD1, CEPT1, GPR17, AKAP8, LMO7, LIFR, WDR6, RBM39, ARHGEF15, DUOX1, PDE7A, RAB11FIP1, HIGD1B, RP4-798A17.5, ECHDC1, RGCC, ADCY4, PLA2G4F,
EIF4A2, PDE8B, NBEAL2, SMTNL2, PHC1, KLHDC1, KCTD7, PPP1R21, RP11-359M6.2, ANKHD1, ECM2, TTC19, YTHDC2, PTH1R, SFTPA2, TBC1D4, SMARCA2, BDH2, ANOS1, ZFP36, CASZ1, UBXN4, SESN1, ACSS1, SPIDR
